Organism: Rattus norvegicus
Source: Gene Ontology annotations
Aspect: biological process
Evidence codes: IEA electronic annotation; ISO sequence orthology; ISS sequence or structural similarity

Genes annotated directly (2):
- Atrx (ATRX, chromatin remodeler): involved in, ISS; ISO
- Terf2 (telomeric repeat binding factor 2): acts upstream of or within, ISO | involved in, IEA; ISO

Genes annotated directly: acts upstream of or within, ISO (9):
- Mapk3 (mitogen activated protein kinase 3)
- Map2k7 (mitogen activated protein kinase kinase 7)
- Mapk1 (mitogen activated protein kinase 1)
- Map3k4 (mitogen activated protein kinase kinase kinase 4)
- Aurkb (aurora kinase B)
- Nek2 (NIMA-related kinase 2)
- Prkcq (protein kinase C, theta)
- Nek7 (NIMA-related kinase 7)
- Pnkp (polynucleotide kinase 3'-phosphatase)

Genes annotated directly: involved in, ISO (5):
Nbn, Sirt6, Rad50, Myc, Mre11

Genes annotated directly: involved in, IEA; ISO (6):
- Rtel1 (regulator of telomere elongation helicase 1)
- Slx4 (SLX4 structure-specific endonuclease subunit)
- Pml (PML nuclear body scaffold)
- Ppp1r10 (protein phosphatase 1, regulatory subunit 10)
- Gnl3 (G protein nucleolar 3)
- Dhx36 (DEAH-box helicase 36)

Genes annotated directly: acts upstream of, ISO (5):
- Klf4 (KLF transcription factor 4)
- Mapk15 (mitogen-activated protein kinase 15)
- Mapkapk5 (MAPK activated protein kinase 5)
- Nvl (nuclear VCP-like)
- Pkib (cAMP-dependent protein kinase inhibitor beta)

Further genes annotated to more specific terms (43):
- Actl6a (actin-like 6A)
- Actr5 (actin related protein 5)
- Actr8 (actin related protein 8)
- Ankrd66 (ankyrin repeat domain 66)
- Atm (ATM serine/threonine kinase)
- Atr (ATR checkpoint kinase)
- Cct2 (chaperonin containing TCP1 subunit 2)
- Cct3 (chaperonin containing TCP1 subunit 3)
- Cct4 (chaperonin containing TCP1 subunit 4)
- Cct5 (chaperonin containing TCP1 subunit 5)
- Cct6a (chaperonin containing TCP1 subunit 6A)
- Cct7 (chaperonin containing TCP1 subunit 7)
- Cct8 (chaperonin containing TCP1 subunit 8)
- Ctnnb1 (catenin beta 1)
- Dkc1 (dyskerin pseudouridine synthase 1)
- Ercc1 (ERCC excision repair 1, endonuclease non-catalytic subunit)
- Fbxo4 (F-box protein 4)
- Gch1 (GTP cyclohydrolase 1)
- Hnrnpa1 (heterogeneous nuclear ribonucleoprotein A1)
- Hnrnpa2b1 (heterogeneous nuclear ribonucleoprotein A2/B1)
- Hnrnpd (heterogeneous nuclear ribonucleoprotein D)
- Ino80 (INO80 complex ATPase subunit)
- Ino80b (INO80 complex subunit B)
- Ino80c (INO80 complex subunit C)
- Ino80d (INO80 complex subunit D)
- Mcrs1 (microspherule protein 1)
- Nabp2 (nucleic acid binding protein 2)
- Naf1 (nuclear assembly factor 1 ribonucleoprotein)
- Nfrkb (nuclear factor related to kappa B binding protein)
- Parn (poly(A)-specific ribonuclease)
- Pot1 (protection of telomeres 1)
- Ptges3 (prostaglandin E synthase 3)
- Ruvbl1 (RuvB-like AAA ATPase 1)
- Ruvbl2 (RuvB-like AAA ATPase 2)
- Slx1b (SLX1 homolog B, structure-specific endonuclease subunit)
- Tcp1 (t-complex 1)
- Terc (telomerase RNA component)
- Tfpt (TCF3 fusion partner)
- Tnks (tankyrase)
- Tnks2 (tankyrase 2)
- Uchl5 (ubiquitin C-terminal hydrolase L5)
- Wrap53 (WD repeat containing, antisense to TP53)
- Yy1 (YY1 transcription factor)

GO term: positive regulation of telomere maintenance
Any process that activates or increases the frequency, rate or extent of a process that affects and monitors the activity of telomeric proteins and the length of telomeric DNA.
Identifier: GO:0032206
Synonyms: up regulation of telomere maintenance; up-regulation of telomere maintenance; upregulation of telomere maintenance
Parent terms: is a regulation of telomere maintenance; is a positive regulation of DNA metabolic process; is a positive regulation of chromosome organization
Regulates: positively regulates telomere maintenance
Child terms with annotated genes: positive regulation of telomere capping (6); positive regulation of telomere maintenance via telomere lengthening (26); positive regulation of t-circle formation (3); positive regulation of telomere maintenance in response to DNA damage (14); positive regulation of telomeric loop disassembly (2)
